Organism: Homo sapiens
Source: PanglaoDB
Organ: Skeletal muscle
Germ layer: Mesoderm

Canonical markers (29):
- TBX3 (T-box transcription factor 3)
- ZBTB16 (zinc finger and BTB domain containing 16)
- BRAF (B-Raf proto-oncogene, serine/threonine kinase)
- ACHE (acetylcholinesterase (Yt blood group))
- MYF6 (myogenic factor 6)
- ADAM12 (ADAM metallopeptidase domain 12)
- FLNC (filamin C)
- MYOD1 (myogenic differentiation 1)
- LIF (LIF interleukin 6 family cytokine)
- PAX3 (paired box 3)
- SIX1 (SIX homeobox 1)
- CCL2 (C-C motif chemokine ligand 2)
- CDH15 (cadherin 15)
- MYD88 (MYD88 innate immune signal transduction adaptor)
- EGFR (epidermal growth factor receptor)
- MYOG (myogenin)
- STK40 (serine/threonine kinase 40)
- TNFRSF12A (TNF receptor superfamily member 12A)
- TTN (titin)
- IGF2 (insulin like growth factor 2)
- PDZRN3 (PDZ domain containing ring finger 3)
- FGFR4 (fibroblast growth factor receptor 4)
- DES (desmin)
- MUSK (muscle associated receptor tyrosine kinase)
- CXCL1 (C-X-C motif chemokine ligand 1)
- PAX7 (paired box 7)
- MYF5 (myogenic factor 5)
- ANGPT2 (angiopoietin 2)
- NGF (nerve growth factor)

Other markers (4):
- ARL4D (ARF like GTPase 4D)
- CAPN1 (calpain 1)
- ENO3 (enolase 3)
- TPM2 (tropomyosin 2)

Cell type: Myoblasts
